Organism: Homo sapiens
Source: Probes & Drugs

Targets (4):
- ABL1 (ABL proto-oncogene 1, non-receptor tyrosine kinase): biochemical pActivity 5.78
- EGFR (epidermal growth factor receptor): biochemical pActivity 6.89; cellular pActivity 6.82
- PRKCA (protein kinase C alpha): biochemical pActivity 5.33
- SRC (SRC proto-oncogene, non-receptor tyrosine kinase): biochemical pActivity 5.09

Compound: ICX5600077
